meiotic chromosome separation
Canis lupus familiaris, Gene Ontology annotations

The process in which chromosomes are physically detached from each other during meiosis.

Identifier: GO:0051307
Synonyms: chromosome separation during meiosis; meiotic chromosome resolution
Parent terms: is a chromosome separation; is a meiotic cell cycle process; part of meiotic chromosome segregation
Child terms with annotated genes: male meiosis chromosome separation (1)
Aspect: biological process
Evidence codes: IEA electronic annotation

Genes annotated directly (1):
- ESPL1 (extra spindle pole bodies like 1, separase): involved in, IEA

Further genes annotated to more specific terms (1):
- M1AP (meiosis 1 associated protein)
